Gene set: arginine metabolic process (GO:0006525)
Species: Saccharomyces cerevisiae
Database: YeastEnrichr library GO Biological Process 2018
Set type: genes annotated to a Gene Ontology biological process

Genes (11):
- ARG7 (glutamate N-acetyltransferase)
- ARG5
- CPA1 (carbamoyl-phosphate synthase (glutamine-hydrolyzing) CPA1)
- URA2 (bifunctional carbamoylphosphate synthetase/aspartate transcarbamylase)
- CAR2 (ornithine-oxo-acid transaminase)
- ARG1 (argininosuccinate synthase)
- ARG2 (acetyl-CoA:L-glutamate N-acetyltransferase)
- ARG3 (ornithine carbamoyltransferase)
- CPA2 (carbamoyl-phosphate synthase (glutamine-hydrolyzing) CPA2)
- ARG8 (acetylornithine transaminase)
- ORT1 (Ort1p)
